Cell type: Pulmonary alveolar type II cells
Species: Mus musculus
Database: PanglaoDB
Organ: Lungs
Germ layer: Endoderm

Canonical markers (45):
Abca3 Abcd3 Adgrf5 Ager Cbr2 Cd59a Cebpa Cldn18 Crlf1 Ctnnd1 Cxcl15 Cxcl2 Cxcr2 Ddx3y Egfl6 Etv5 H2-Q6 Il1b Inmt Irx1 Lamp3 Lpcat1 Lrg1 Ly6i Lyz1
Muc1 Napsa Nkx2-1 Nrn1 Pgc Pigr Ppbp Ppp1r14c Runx3 S100g Cd36 Scd1 Sfta2 Sftpa1 Sftpb Sftpc Sftpd Slc34a2 Soat1 Wfdc17

Other markers (1):
- Sdc1 (syndecan 1)
